# dilated brain ventricle

Organism: Mus musculus
Source: Mouse Genome Informatics, Mammalian Phenotype annotations of single-gene genotypes

the luminal space of one or more of the four communicating cavities within the brain that are continuous with the central canal of the spinal cord is increased in volume or area, usually with an increase in contained fluid

Genes whose perturbation gives this phenotype (25):
- Acvrl1 (activin A receptor, type II-like 1): Acvrl1<tm1Enl>/Acvrl1<+> PMID:26398936
- Asah1 (N-acylsphingosine amidohydrolase 1): Asah1<tm1Medin>/Asah1<tm1Medin> PMID:23681708
- Atxn1 (ataxin 1): Atxn1<tm1Hzo>/Atxn1<+> PMID:12086639
- Bbs1 (Bardet-Biedl syndrome 1): Bbs1<tm1Vcs>/Bbs1<tm1Vcs> PMID:23160237
- Bex3 (brain expressed X-linked 3): Bex3<em1Jjcar>/Bex3<em1Jjcar> PMID:33100228; Bex3<em2Jjcar>/Bex3<em2Jjcar> PMID:33100228
- Cetn2 (centrin 2): Cetn2<tm1.1Wbae>/Y PMID:24790208
- Cfap206 (cilia and flagella associated protein 206): Cfap206<tm1.2Gos>/Cfap206<tm1.2Gos> PMID:32376681
- Cilk1 (ciliogenesis associated kinase 1): Cilk1<tm1a(KOMP)Mbp>/Cilk1<tm1a(KOMP)Mbp> PMID:24853502
- Clip2 (CAP-GLY domain containing linker protein 2): Clip2<tm1.1Gal>/Clip2<tm1.1Gal> PMID:12195424
- Cwh43 (cell wall biogenesis 43 C-terminal homolog): Cwh43<em1Mdj>/Cwh43<em1Mdj> PMID:33459505; Cwh43<em1Mdj>/Cwh43<+> PMID:33459505; Cwh43<em1Mdj>/Cwh43<em2Mdj> PMID:33459505
- Dhcr7 (7-dehydrocholesterol reductase): Dhcr7<tm2Fdp>/Dhcr7<tm2Fdp> PMID:16446309; Dhcr7<tm1Fdp>/Dhcr7<tm2Fdp> PMID:16446309
- Dnai1 (dynein axonemal intermediate chain 1): Dnai1<tm1.2Leo>/Dnai1<tm1.2Leo> PMID:19906869
- Dscam (DS cell adhesion molecule): Dscam<del17>/Dscam<del17> PMID:21904980
- Fuz (fuzzy planar cell polarity protein): Fuz<Gt(OSTGST001398)Lex>/Fuz<Gt(OSTGST001398)Lex> PMID:19767740
- Gmnc (geminin coiled-coil domain containing): Gmnc<tm1.1Strc>/Gmnc<tm1.1Strc> PMID:26933123
- Llgl1 (LLGL1 scribble cell polarity complex component): Llgl1<tm1.1Vv>/Llgl1<tm1.1Vv> PMID:15037549
- Marcks (myristoylated alanine rich protein kinase C substrate): Marcks<tm1Pjb>/Marcks<tm1Pjb> PMID:7862670
- Myh10 (myosin, heavy polypeptide 10, non-muscle): Myh10<tm4Rsad>/Myh10<tm4Rsad> PMID:16481398
- Pik3r2 (phosphoinositide-3-kinase regulatory subunit 2): Pik3r2<em1Gldn>/Pik3r2<em1Gldn> PMID:32856318
- Rpgrip1l (Rpgrip1-like): Rpgrip1l<tm1Urt>/Rpgrip1l<tm1Urt> PMID:17558409
- Sptan1 (spectrin alpha, non-erythrocytic 1): Sptan1<Gt(RRQ171)Byg>/Sptan1<Gt(RRQ171)Byg> PMID:22159418
- Stra6 (stimulated by retinoic acid gene 6): Stra6<tm1Jvli>/Stra6<tm1Jvli> PMID:24852372
- Trp53bp2 (transformation related protein 53 binding protein 2): Trp53bp2<tm1Xlu>/Trp53bp2<tm1Xlu> PMID:20619750
- Ulk4 (unc-51-like kinase 4): Ulk4<tm1a(KOMP)Wtsi>/Ulk4<tm1a(KOMP)Wtsi> PMID:27445138
- Zmynd10 (zinc finger, MYND domain containing 10): Zmynd10<tm1(KOMP)Wtsi>/Zmynd10<tm1(KOMP)Wtsi> PMID:29601588

Further genes annotated to more specific terms (70):
Ak8, Arhgap5, Atat1, Ccdc39, Ccdc85c, Cdk5r1, Celsr2, Cep55, Cfap43, Cfap54, Chd7, ckr, Col18a1, Dag1, Dlg5, Dpcd, E2f5, Eml1, Emx2, Fkrp, Foxc1, Foxj1, Fzd3, Gdf7, Hsf1,
Hsf2, Htt, hy1, Hydin, inad, Jam3, Kif6, L1cam, Lbr, Mapk8ip3, Mboat7, Mcidas, Mdm4, Msi1, Msx1, Mycbp2, Myo9a, Napa, Ncald, Ncoa6, Ncor1, Nek1, Nfia, Nfix, Nme7,
Nosip, Opa1, Ophn1, Pfdn5, Pkd1, Pomgnt1, Ppard, Psen1, Rb1, Rnd3, Slx4, Smarcb1, Spag6l, Spef2, Ssr2, Tal2, Tmem67, Trp73, Zfp423, Zic5

Identifier: MP:0012676
Synonyms: brain ventricle dilation; brain ventricular dilation; cerebral ventricle dilation; cerebral ventricular dilation; dilated brain ventricles; dilated cerebral ventricle
Parent terms: is a abnormal brain ventricle morphology
Child terms with annotated genes: dilated lateral ventricle (68); dilated third ventricle (36); dilated fourth ventricle (9)
